FAM98A (Homo sapiens): relations recorded in curated interaction databases

FAM98A interacts with ANAPC15 (BioGRID) [PMID 33961781]; ASCC3 (HPRD) [PMID 17000644]; ATF1 (BioGRID) [PMID 25192599]; ATXN2 (IntAct/BioGRID/HPRD) [PMID 17000644, 28514442, 29395067, 29992460, 33961781]; ATXN2L (IntAct/BioGRID/HPRD) [PMID 17000644, 29992460, 33961781]; BRCA1 (BioGRID) [PMID 26831064]; BRD7 (BioGRID) [PMID 30940648]; BTBD1 (IntAct/BioGRID) [PMID 28514442, 33961781]; BTF3 (BioGRID) [PMID 33644029]; BTRC (BioGRID) [PMID 36199071]; BYSL (BioGRID) [PMID 35271311]; C1orf35 (BioGRID) [PMID 24981860]; CAND1 (IntAct/BioGRID) [PMID 21145461]; CAPZB (BioGRID) [PMID 35271311]; CCNF (BioGRID) [PMID 36114006]; CCNT1 (IntAct/BioGRID) [PMID 24981860]; CFTR (IntAct) [PMID 36012204]; CHD3 (BioGRID) [PMID 28977666]; CLEC14A (BioGRID) [PMID 23979707]; CLK3 (HPRD) [PMID 17000644]; CLNS1A (BioGRID) [PMID 35271311]; CMAS (IntAct/BioGRID) [PMID 28514442]; COPS5 (IntAct/BioGRID) [PMID 21145461, 31950832]; COPS7A (IntAct/BioGRID) [PMID 28514442]; COPS7B (IntAct/BioGRID) [PMID 28514442].
FAM98A interacts with CPEB4 (BioGRID) [PMID 29395067]; CSNK1D (BioGRID) [PMID 24981860]; CTTN (BioGRID) [PMID 24981860]; CUL1 (IntAct/BioGRID) [PMID 21145461]; CUL2 (IntAct/BioGRID) [PMID 21145461]; CUL3 (IntAct/BioGRID) [PMID 21145461]; CUL5 (IntAct/BioGRID) [PMID 21145461]; DAZL (BioGRID) [PMID 29395067]; DCAF13 (BioGRID) [PMID 24981860]; DDB2 (HPRD) [PMID 17000644]; DDRGK1 (BioGRID) [PMID 32807901]; DDX1 (IntAct/BioGRID) [PMID 26344197, 28040436, 29395067, 29992460, 33961781]; DDX3X (BioGRID) [PMID 29395067]; DDX6 (BioGRID) [PMID 35271311]; DNAJA2 (BioGRID) [PMID 33957083]; DNAJC7 (BioGRID) [PMID 33957083]; DOT1L (BioGRID) [PMID 35850772]; EFTUD2 (BioGRID) [PMID 28515276]; EGFR (BioGRID) [PMID 24797263]; EIF4B (BioGRID) [PMID 29228324]; EMG1 (BioGRID) [PMID 34133714]; ESPN (BioGRID) [PMID 33961781]; ESR1 (IntAct/BioGRID) [PMID 31527615]; ESR2 (BioGRID) [PMID 29509190]; FAM98B (IntAct) [PMID 28040436].
FAM98A interacts with FBXO31 (IntAct/BioGRID) [PMID 28514442]; FBXO32 (BioGRID) [PMID 33462405]; FMR1 (IntAct) [PMID 32525608]; FOXA1 (BioGRID) [PMID 30572598]; FUBP3 (BioGRID) [PMID 29395067]; FUS (IntAct/BioGRID) [PMID 25192599, 27460707]; FXR2 (BioGRID) [PMID 29395067]; FZR1 (BioGRID) [PMID 33306668]; G3BP1 (IntAct/BioGRID) [PMID 26777405, 29395067, 34901782]; GABARAPL2 (IntAct) [PMID 20562859]; GBF1 (BioGRID) [PMID 31519766]; GDI1 (IntAct/BioGRID) [PMID 26496610]; GTPBP4 (BioGRID) [PMID 24981860]; HDAC6 (BioGRID) [PMID 35676659]; HELZ (BioGRID) [PMID 29395067]; HERC2 (IntAct/BioGRID) [PMID 28514442, 33961781]; HEXIM1 (BioGRID) [PMID 29845934]; HNRNPH1 (BioGRID) [PMID 26760575]; HOXA5 (BioGRID) [PMID 24981860]; HSPA8 (BioGRID) [PMID 32687490]; IGF2BP1 (BioGRID) [PMID 29395067]; INTS4 (BioGRID) [PMID 26344197]; ISG15 (BioGRID) [PMID 33024031]; JUN (IntAct) [PMID 25609649]; KBTBD4 (BioGRID) [PMID 33417871].
FAM98A interacts with KIF14 (BioGRID) [PMID 31586073]; KIF20A (BioGRID) [PMID 31586073]; LARP4B (BioGRID) [PMID 29395067]; LBX1 (HPRD) [PMID 17000644]; LDHD (IntAct/BioGRID) [PMID 26496610]; LGALS9 (BioGRID) [PMID 31995728]; LRPAP1 (HPRD) [PMID 17000644]; LRRK2 (IntAct) [PMID 31046837]; LSM12 (BioGRID) [PMID 29395067]; LUC7L2 (BioGRID) [PMID 26186194]; LYAR (BioGRID) [PMID 24981860]; MCAT (HPRD) [PMID 17000644]; MCM2 (BioGRID) [PMID 25963833]; MEIS1 (HPRD) [PMID 17000644]; MEN1 (BioGRID) [PMID 35850772]; MEX3B (BioGRID) [PMID 29395067]; MEX3C (IntAct) [PMID 22863774]; MIR1-2 (BioGRID) [PMID 28431233]; MIR106A (BioGRID) [PMID 28431233]; MIR107 (BioGRID) [PMID 28431233]; MIR10B (BioGRID) [PMID 28431233]; MIR128-1 (BioGRID) [PMID 28431233]; MIR128-2 (BioGRID) [PMID 28431233]; MIR138-1 (BioGRID) [PMID 28431233]; MIR140 (BioGRID) [PMID 28431233].
FAM98A interacts with MIR141 (BioGRID) [PMID 28431233]; MIR143 (BioGRID) [PMID 28431233]; MIR145 (BioGRID) [PMID 28431233]; MIR155 (BioGRID) [PMID 28431233]; MIR15A (BioGRID) [PMID 28431233]; MIR15B (BioGRID) [PMID 28431233]; MIR16-1 (BioGRID) [PMID 28431233]; MIR16-2 (BioGRID) [PMID 28431233]; MIR17 (BioGRID) [PMID 28431233]; MIR18A (BioGRID) [PMID 28431233]; MIR18B (BioGRID) [PMID 28431233]; MIR199A1 (BioGRID) [PMID 28431233]; MIR199A2 (BioGRID) [PMID 28431233]; MIR19A (BioGRID) [PMID 28431233]; MIR19B1 (BioGRID) [PMID 28431233]; MIR19B2 (BioGRID) [PMID 28431233]; MIR200A (BioGRID) [PMID 28431233]; MIR200B (BioGRID) [PMID 28431233]; MIR200C (BioGRID) [PMID 28431233]; MIR205 (BioGRID) [PMID 28431233]; MIR20A (BioGRID) [PMID 28431233]; MIR20B (BioGRID) [PMID 28431233]; MIR21 (BioGRID) [PMID 28431233]; MIR214 (BioGRID) [PMID 28431233]; MIR221 (BioGRID) [PMID 28431233].
FAM98A interacts with MIR222 (BioGRID) [PMID 28431233]; MIR25 (BioGRID) [PMID 28431233]; MIR29A (BioGRID) [PMID 28431233]; MIR29B1 (BioGRID) [PMID 28431233]; MIR29C (BioGRID) [PMID 28431233]; MIR31 (BioGRID) [PMID 28431233]; MIR34A (BioGRID) [PMID 28431233]; MIR34B (BioGRID) [PMID 28431233]; MIR34C (BioGRID) [PMID 28431233]; MIR363 (BioGRID) [PMID 28431233]; MIR7-2 (BioGRID) [PMID 28431233]; MIR7-3 (BioGRID) [PMID 28431233]; MIR9-1 (BioGRID) [PMID 28431233]; MIR9-2 (BioGRID) [PMID 28431233]; MIR9-3 (BioGRID) [PMID 28431233]; MIR92A2 (BioGRID) [PMID 28431233]; MIR93 (BioGRID) [PMID 28431233]; MIR98 (BioGRID) [PMID 28431233]; MIRLET7A1 (BioGRID) [PMID 28431233]; MIRLET7A2 (BioGRID) [PMID 28431233]; MIRLET7A3 (BioGRID) [PMID 28431233]; MIRLET7B (BioGRID) [PMID 28431233]; MIRLET7C (BioGRID) [PMID 28431233]; MIRLET7D (BioGRID) [PMID 28431233]; MIRLET7E (BioGRID) [PMID 28431233].
FAM98A interacts with MIRLET7F1 (BioGRID) [PMID 28431233]; MIRLET7F2 (BioGRID) [PMID 28431233]; MIRLET7G (BioGRID) [PMID 28431233]; MIRLET7I (BioGRID) [PMID 28431233]; MSX2 (BioGRID) [PMID 35356984]; MYC (BioGRID) [PMID 29467282, 35013218]; MYCN (BioGRID) [PMID 35013218]; N4BP2 (IntAct/BioGRID) [PMID 28514442, 33961781]; NCOR2 (HPRD) [PMID 17000644]; NEURL4 (IntAct/BioGRID) [PMID 28514442, 33961781]; NFX1 (BioGRID) [PMID 31059266]; NHLRC2 (BioGRID) [PMID 30397336]; NPM1 (IntAct/BioGRID) [PMID 26496610]; NR2C2 (BioGRID) [PMID 30463901]; NR4A1 (BioGRID) [PMID 33087562]; NSRP1 (BioGRID) [PMID 24981860]; NTRK1 (BioGRID) [PMID 25921289]; NUFIP2 (IntAct/BioGRID/HPRD) [PMID 17000644, 29395067, 29992460, 33961781]; NXF1 (BioGRID) [PMID 22658674]; OGDH (HPRD) [PMID 17000644]; OGT (BioGRID) [PMID 32994395]; PARP1 (BioGRID) [PMID 35013556]; PBXIP1 (HPRD) [PMID 17000644]; PFKM (BioGRID) [PMID 26344197]; PHB1 (BioGRID) [PMID 27025967].
FAM98A interacts with PINX1 (IntAct/BioGRID) [PMID 26186194, 28514442]; PIP4K2A (BioGRID) [PMID 24981860]; PLEKHA4 (BioGRID) [PMID 31091453]; PLEKHM1 (BioGRID) [PMID 27777970]; PML (HPRD) [PMID 17000644]; PPP1R10 (BioGRID) [PMID 24981860]; PRKN (BioGRID) [PMID 35256949, 35509820]; PRMT1 (BioGRID) [PMID 34728620]; PSPC1 (BioGRID) [PMID 35271311]; PUM1 (BioGRID) [PMID 29395067]; R3HDM2 (BioGRID) [PMID 29395067]; RACGAP1 (IntAct/BioGRID) [PMID 28514442, 32203420]; RAF1 (BioGRID) [PMID 36244648]; RARA (BioGRID) [PMID 26496610]; RBM33 (HPRD) [PMID 17000644]; RBMS1 (BioGRID) [PMID 29395067]; RC3H1 (BioGRID) [PMID 30209976]; RC3H2 (BioGRID) [PMID 30209976]; RECQL4 (BioGRID) [PMID 29229926]; RIN3 (BioGRID) [PMID 32552912]; RLF (HPRD) [PMID 17000644]; RPL5 (BioGRID) [PMID 35271311]; RPS16 (BioGRID) [PMID 35271311]; RRP1B (BioGRID) [PMID 24981860]; RTCB (BioGRID) [PMID 35271311].
FAM98A interacts with RTRAF (IntAct/BioGRID) [PMID 24608264, 24981860, 25416956, 26344197, 28040436, 31515488]; SFPQ (IntAct/BioGRID) [PMID 28514442]; SNAI1 (BioGRID) [PMID 29331416]; SNIP1 (BioGRID) [PMID 24981860]; SNRNP70 (BioGRID) [PMID 29802200]; SOX2 (BioGRID) [PMID 21280222, 34732716]; SPATS2 (IntAct/BioGRID) [PMID 28514442]; SPOP (BioGRID) [PMID 32905556]; SRP9 (BioGRID) [PMID 35271311]; STAU1 (BioGRID) [PMID 36232890]; SUMO2 (HPRD) [PMID 17000644]; SUMO3 (IntAct) [PMID 17000644]; TAF2 (BioGRID) [PMID 24981860]; TARDBP (BioGRID) [PMID 20020773]; TDRD3 (BioGRID) [PMID 29395067]; TIPARP (BioGRID) [PMID 35439318]; TNIP2 (BioGRID) [PMID 27609421]; TOMM40 (HPRD) [PMID 17000644]; TOX4 (BioGRID) [PMID 24981860]; TRIM25 (IntAct) [PMID 28169297]; TRIM31 (BioGRID) [PMID 34650049]; TRIM50 (BioGRID) [PMID 28431233]; TRIM67 (BioGRID) [PMID 36215168]; TSR1 (HPRD) [PMID 17000644]; UBAP2L (BioGRID) [PMID 29395067].
FAM98A interacts with UBE2A (BioGRID) [PMID 28031328]; UBE2O (BioGRID) [PMID 36273042]; UFL1 (BioGRID) [PMID 32807901]; USP10 (BioGRID) [PMID 29395067]; USP15 (BioGRID) [PMID 28276505]; UXS1 (IntAct/BioGRID) [PMID 28514442, 33961781]; WWP2 (BioGRID) [PMID 31048545]; YBX1 (IntAct) [PMID 25497084]; YTHDF2 (BioGRID) [PMID 29395067]; YTHDF3 (BioGRID) [PMID 29395067]; YWHAG (IntAct/BioGRID) [PMID 36931259]; YWHAH (IntAct/BioGRID) [PMID 36931259]; YY1 (BioGRID) [PMID 24981860]; ZBTB10 (BioGRID) [PMID 30629181]; ZBTB18 (IntAct) [PMID 35800763]; ZC3H18 (BioGRID) [PMID 29298432]; ZCCHC9 (BioGRID) [PMID 34133714]; ZRANB1 (BioGRID) [PMID 35944360].
FAM98A is affected by manganese(2+) (IntAct) [PMID 14681455, 21311021, 24608264, 24870230].
FAM98A is in a complex with C2orf49 (IntAct) [PMID 14681455, 21311021, 24608264, 24870230]; DDX1 (IntAct) [PMID 14681455, 21311021, 24608264, 24870230]; FAM98B (IntAct) [PMID 14681455, 21311021, 24608264, 24870230]; RTCB (IntAct) [PMID 14681455, 21311021, 24608264, 24870230]; RTRAF (IntAct) [PMID 14681455, 21311021, 24608264, 24870230]; ZBTB8OS (IntAct) [PMID 14681455, 21311021, 24608264, 24870230].